Nkx3-2 (NK3 homeobox 2)
Mus musculus, TFLink, small-scale evidence

Targets (2):
- Pax3 (paired box 3): inferred by curator [TRRUST]; PMID 22768305, 29087512
- Runx2 (runt related transcription factor 2): inferred by curator [TRRUST]; PMID 29087512, 15703179
